# unguis

Organism: Drosophila melanogaster
Source: FlyBase phenotype annotations (phenotypic class, or the anatomical structure affected)

The paired, hollow chitinous hooks at the end of the pretarsus. These are sclerotized extensions of the integument (i.e. they consist of underlying epidermis and overlying cuticle).

Genes whose perturbation gives this phenotype (23):
- Abd-B (Abdominal B): Abd-B<unspecified> (cell autonomous, ectopic, somatic clone) PMID:11152632
- al (aristaless): al<ex> (somatic clone) PMID:9778507; al<ice> PMID:9778507; al<ice> PMID:8104704; 2 more
- C15 (C15): C15<2> PMID:15680373; C15<3> PMID:15680373; C15<cll-dl92> PMID:15733670
- Chi (Chip): Chi<e5.5> (somatic clone) PMID:15175252
- csw (corkscrew): csw<LE120> PMID:8948575; csw<5> PMID:8948575
- dpp (decapentaplegic): dpp<d6> PMID:7768443; dpp<d6> PMID:9691040; dpp<s1> PMID:9691040; 3 more
- Gug (Grunge): Gug<35> (somatic clone) PMID:16624911; Gug<Eal15> (somatic clone) PMID:16624911
- hh (hedgehog): hh<ts2> PMID:10079222
- Lim1 (LIM homeobox 1): Lim1<R16.3> PMID:11076760; Lim1<R6.2> PMID:11076760; Lim1<R35.2> PMID:11076760; 9 more
- lz (lozenge): lz<BS> PMID:13478080; lz<s> PMID:13478080; lz<46> PMID:13478080; 23 more
- mxc (multi sex combs): mxc<G43> PMID:9691040
- pb (proboscipedia): pb<27> (ectopic, somatic clone) PMID:9362475
- pho (pleiohomeotic): pho<b> (P-stage) PMID:8313991; pho<c> (P-stage) PMID:8313991
- por (porcupine): por<PB16> (increased number) PMID:8985181
- sbb (scribbler): sbb<Eal17> PMID:16624911; sbb<6> (somatic clone) PMID:16624911
- sd (scalloped): sd<12> (somatic clone) PMID:17110491
- sona (sol narae): sona<13> PMID:27535473
- ss (spineless): ss<a52g> (ectopic)
- Su(H) (Suppressor of Hairless): Su(H)<7>
- sv (shaven): sv<spa-p61>; sv<spa-p65>
- tgo (tango): tgo<5> (ectopic, somatic clone) PMID:10433921; tgo<1> (ectopic, somatic clone) PMID:10433921
- trh (trachealess): trh<10512> (somatic clone) PMID:17187773; trh<10512> (somatic clone - Minute background) PMID:17187773
- y (yellow): y<D91> PMID:16272418; y<a77> PMID:16272418; y<59b> PMID:16272418; 5 more

Identifier: FBbt:00004660
Synonyms: claw
Parent terms: is a sclerite; is a integumentary process; part of pretarsus
Child terms with annotated genes: prothoracic unguis (1); mesothoracic unguis (1); metathoracic unguis (1)
